GO term: ERAD pathway
Species: Candida tropicalis MYA-3404
Database: Gene Ontology annotations
Description: The protein catabolic pathway which targets endoplasmic reticulum (ER)-resident proteins for degradation by the cytoplasmic proteasome. It begins with recognition of the ER-resident protein, includes retrotranslocation (dislocation) of the protein from the ER to the cytosol, protein modifications necessary for correct substrate transfer (e.g. ubiquitination), transport of the protein to the proteasome, and ends with degradation of the protein by the cytoplasmic proteasome.
Identifier: GO:0036503
Synonyms: endoplasmic reticulum-associated degradation; protein degradation by ERAD
Parent terms: is a proteasomal protein catabolic process; is a response to endoplasmic reticulum stress; is a response to chemical
Aspect: biological process
Evidence codes: IEA electronic annotation

Genes annotated directly: acts upstream of or within, IEA (4):
CTRG_00611, CTRG_04997, CTRG_05912, MSI3
